Gene list: PMC3103499__F3
Species: Homo sapiens
Database: Harmonizome dataset PFOCR Pathway Figure Associations 2024
Description: Computational Identification of Transcriptional Regulators in Human Endotoxemia (Pathway Figure Optical Character Recognition, )
Study: PMC3103499
Link: https://pfocr.wikipathways.org/figures/PMC3103499__F3.html
Set type: pathway
Association: protein-pathway associations extracted from figures in published literature
Measurement: association by literature curation

Genes (19):
ACLY, CASP10, CCL20, CFLAR, CSF3R, CXCL2, FAS, GLO1, IDH3A, IL1B, INHBB, IRAK3, MDH1, MDH2, MZF1, PDHB, TNF, TNFRSF10C, TRA
